Disease: renal-hepatic-pancreatic dysplasia
Species: Rattus norvegicus
Database: Alliance of Genome Resources disease annotations
Description: A physical disorder characterized by pancreatic fibrosis, renal dysplasia and hepatic dysgenesis; it is usual fatal soon after birth.
Identifier: DOID:0060259
Synonyms: Ivemark's syndrome; RHPD
Parent terms: is a physical disorder; is a pancreas disease; is a cystic kidney disease; is a liver disease
Child terms with annotated genes: Meckel syndrome 7 (1)
Evidence codes: IEA electronic annotation

Associated genes (2):
- Nek8 (NIMA-related kinase 8): implicated via orthology, IEA based on NEK8 (Hsa)
- Nphp3 (nephrocystin 3): implicated via orthology, IEA based on NPHP3 (Hsa)
